Organism: Homo sapiens
Source: miEAA, NPInter mature

microRNAs (6):
- hsa-miR-300
- hsa-miR-31-5p
- hsa-miR-329-3p
- hsa-miR-330-3p
- hsa-miR-362-5p
- hsa-miR-381-3p

microRNA set: ALG6
